Organism: Homo sapiens
Source: Harmonizome dataset DisGeNET Gene-Disease Associations
Set type: disease
Association: gene-disease associations curated from genetic association studies
Measurement: genetic association by data aggregation from genome-wide association and other genetic association studies

Genes (299):
ABCB1, ABCC5, ABCG2, ACE, ADCYAP1, ADCYAP1R1, ADGRL1, ADGRL3, ADIPOQ, ADM, ADORA2A, ADORA2B, ADRB1, ADRB2, AGT, AGTR2, AIF1, AKT1S1, ALB, ALDOA, ALOX12, ALOX5, ANG, ANXA5, AOC3,
APAF1, APEX1, APOM, AQP4, ARG1, ATF3, BAD, BAG1, BAG3, BAX, BCL2, BDNF, BECN1, BID, BIRC5, BMP6, BMPR2, BSG, BTG2, C3, C3AR1, C5, C5AR1, CASP1, CASP12,
CASP3, CASP6, CASP8, CASP9, CAST, CAT, CAV1, CCL11, CCL2, CCL3, CCL5, CCNB1, CCND1, CCNE1, CCNG1, CD2AP, CD36, CD40, CD40LG, CD44, CD55, CD59, CDC42, CDKN1A, CDKN1B,
CFH, CHAT, CLDN4, CNR1, CSPG4, CTSB, CX3CL1, CXCL1, CXCL10, CXCL12, CXCL2, CXCL6, CXCL8, CXCR3, CYBA, CYBB, CYP19A1, CYP2E1, CYP3A5, CYSLTR1, CYSLTR2, DCC, DSG1, EDN1, EDN2,
EDNRB, EEF2, EFNA5, EFNB2, EGF, EGR1, EIF2A, EIF2AK3, EIF2S1, ENO2, EP300, EPHA2, EPO, ERCC1, ETS1, F2, FAS, FGF1, FGF2, FGF7, FOS, FOSL1, FOSL2, G6PD, GAST,
GHRL, GJB1, GLUD1, GNAI2, GNAI3, GPT, GPX1, GRIA1, GRIK2, GRIK5, GRIN2A, GRIN2B, GSR, HBEGF, HGF, HIF1A, HMGB1, HMGCR, HMOX1, HRH3, HSPA1A, HSPA1B, HSPA4, HSPA5, HSPA8,
HSPB1, ICAM1, ID3, IFNG, IL10, IL12A, IL13, IL1A, IL1B, IL6, IL6R, IL6ST, INPP5D, IQGAP1, IRAK3, IRF1, ITGA2B, ITGA5, ITGB2, ITGB3, JUN, KCNJ8, KDR, KEAP1, KLK1,
LCN2, LDLR, LEP, LIG3, MANF, MAP2, MAP3K8, MAPK14, MAPK8, MAPK8IP3, MAPK9, MET, MMP3, MMP9, MPO, MT-ATP6, MT-ATP8, MT-CYB, MUC1, MYD88, NDUFB2, NES, NFE2L2, NOD2, NOS1,
NOS2, NOS3, NOX4, OGA, OPRM1, OTC, OXT, PARP1, PCSK2, PDE5A, PECAM1, PIK3R1, PKLR, PLA2G2A, PLA2G4A, PLAT, PLAU, PLD2, POLB, PPARA, PPARG, PPP3CA, PRKCA, PRSS1, PTAFR,
PTEN, PTGES, PTGS1, PTGS2, PTK2, PTK2B, RELA, S100B, SAT1, SCFD1, SELE, SELL, SELP, SERPINE2, SFTPC, SI, SIRT7, SLC2A1, SLC2A3, SLC30A4, SLC34A1, SLC6A11, SLC8A1, SLC8A2, SLC8A3,
SLC9A1, SLCO1B3, SLK, SLPI, SOCS1, SOCS3, SOCS4, SOD1, SOD2, SRC, STAT1, STAT2, STAT3, STAT5A, STAT5B, STAT6, STC1, STC2, SULT1E1, TBXAS1, TERT, TFAM, TGFBR2, THBS1, THY1,
TICAM1, TIMP3, TJP1, TLR2, TLR3, TLR4, TMBIM6, TNF, TNFRSF1A, TP53, TRPC6, TRPM7, TXN, TXN2, TXNRD1, TXNRD2, VCAM1, VEGFC, VEGFD, VIM, WNT3A, XDH, XRCC1, ZNF354A

Gene list: Reperfusion Injury
Link: https://www.disgenet.org/browser/0/1/0/C0035126
